Organism: Caenorhabditis elegans
Source: Alliance of Genome Resources curated wild-type expression

Genes expressed here (32):
- ceh-20 (Homeobox protein ceh-20): (L4 larva Ce, expression assay) PMID:32814896
- ceh-88 (Homeobox domain-containing protein): (L4 larva Ce, in situ reporter) PMID:32814896
- unc-17 (Vesicular acetylcholine transporter unc-17): (Nematoda Life Stage, in situ reporter) PMID:26705699
- ceh-39 (Homeobox protein ceh-39): (L4 larva Ce, in situ reporter) PMID:32814896
- unc-4 (Homeobox protein unc-4): (L4 larva Ce, expression assay) PMID:32814896
- lin-41 (Protein lin-41): (Nematoda Life Stage, expression assay) PMID:35622497
- zfh-2 (Zinc Finger and Homeobox;Zinc finger homeobox protein 4;Zinc finger protein): (L4 larva Ce, expression assay) PMID:32814896
- ace-2 (Carboxylic ester hydrolase): (Nematoda Life Stage, in situ reporter) PMID:26705699
- mab-5 (Homeobox protein mab-5): (Nematoda Life Stage, in situ reporter) PMID:35226663; (L4 larva Ce, in situ reporter) PMID:32814896
- ceh-48 (One cut domain family member): (L4 larva Ce, in situ reporter) PMID:32814896
- ceh-13 (Homeobox protein ceh-13): (L4 larva Ce, in situ reporter) PMID:32814896
- unc-55 (Nuclear hormone receptor unc-55): (Nematoda Life Stage, in situ reporter) PMID:23376536
- ceh-21 (Homeobox protein ceh-21): (L4 larva Ce, in situ reporter) PMID:32814896
- zag-1 (Zinc finger E-box-binding homeobox protein zag-1): (L4 larva Ce, in situ reporter) PMID:32814896
- coq-8 (Atypical kinase coq-8, mitochondrial): (Nematoda Life Stage, in situ reporter) PMID:16412698
- ceh-44 (Homeobox protein cut-like ceh-44): (L4 larva Ce, expression assay) PMID:32814896
- ceh-38 (Homeobox protein ceh-38;One cut domain family member): (L4 larva Ce, in situ reporter) PMID:32814896
- unc-62 (Homeobox protein unc-62): (L4 larva Ce, in situ reporter) PMID:32814896
- nsy-7 (Transcription factor nsy-7): (L4 larva Ce, in situ reporter) PMID:32814896
- ceh-41 (Homeobox domain-containing protein): (L4 larva Ce, in situ reporter) PMID:32814896
- ceh-58 (Homeobox domain-containing protein): (L4 larva Ce, expression assay) PMID:32814896
- unc-53 (Adapter protein unc-53;Calponin-homology (CH) domain-containing protein): (Nematoda Life Stage, in situ reporter) PMID:12091307
- unc-8 (Degenerin unc-8): (Nematoda Life Stage, in situ reporter) PMID:33378642
- ceh-74 (Homeobox domain-containing protein): (L4 larva Ce, in situ reporter) PMID:32814896
- ceh-100 (Homeobox domain-containing protein): (L4 larva Ce, expression assay) PMID:32814896
- cho-1 (High-affinity choline transporter 1): (Nematoda Life Stage, in situ reporter) PMID:26705699
- ceh-82 (Homeobox domain-containing protein): (L4 larva Ce, in situ reporter) PMID:32814896
- unc-3 (Transcription factor unc-3): (Nematoda Life Stage, expression assay) PMID:31902393
- ceh-30 (Homeobox protein ceh-30): (L4 larva Ce, in situ reporter) PMID:32814896
- ceh-18 (Homeobox protein ceh-18;POU domain protein): (L4 larva Ce, in situ reporter) PMID:32814896
- ceh-89 (Homeodomain-only protein): (L4 larva Ce, expression assay) PMID:32814896
- lin-39 (Homeobox protein lin-39): (L4 larva Ce, in situ reporter) PMID:32814896; (Nematoda Life Stage, in situ reporter) PMID:35226663; 1 more

Structure: AS6
Ventral cord motor neuron, innervates dorsal muscles, no ventral counterpart
Identifier: WBbt:0003910
Parent terms: is a ventral cord neuron; is a AS neuron
